Highly expressed in Mesoderm progenitor derived
Mus musculus, miEAA, Cellular miRNAome Highly expressed mature

microRNAs (8):
mmu-miR-302d-3p, mmu-miR-302b-3p, mmu-miR-148a-3p, mmu-miR-302a-5p, mmu-miR-21a-5p, mmu-miR-92a-3p, mmu-miR-26a-5p, mmu-miR-295-3p
